Aneuploidy
Homo sapiens, DisGeNET, curated associations

UMLS: C0002938
Class: Cell or Molecular Dysfunction

Associated genes (5):
- TLX1 (T cell leukemia homeobox 1): score 0.30; CTD; 1 papers
- KIF11 (kinesin family member 11): score 0.30; CTD; 1 papers
- AURKA (aurora kinase A): score 0.30; CTD; 1 papers
- TRIP13 (thyroid hormone receptor interactor 13): score 0.30; CTD; 1 papers
- CKAP5 (cytoskeleton associated protein 5): score 0.30; CTD; 1 papers
